# kynurenic acid biosynthetic process

Organism: Mus musculus
Source: Gene Ontology annotations
Aspect: biological process
Evidence codes: IDA direct assay; IEA electronic annotation; IMP mutant phenotype; ISO sequence orthology

The chemical reactions and pathways resulting in the formation of kynurenic acid, 4-hydroxyquinoline-2-carboxylic acid.

Genes annotated directly (3):
- Ido1 (indoleamine 2,3-dioxygenase 1): acts upstream of or within, IMP PMID:19234212
- Kmo (kynurenine 3-monooxygenase): involved in, ISO; IEA
- Kyat3 (kynurenine aminotransferase 3): involved in, IDA PMID:19029248

Identifier: GO:0034276
Synonyms: 4-hydroxyquinoline-2-carboxylic acid biosynthetic process; kynurenic acid anabolism; kynurenic acid biosynthesis; kynurenic acid synthesis
Parent terms: is a kynurenic acid metabolic process; is a monocarboxylic acid biosynthetic process
